Cell type: Activated microglial cell, Spleen
Species: Mus musculus
Database: CellMarker 2.0
Papers: Rescue of maternal immune activation-induced behavioral abnormalities in adult mouse offspring by pathogen-activated maternal T reg cells. Nature neuroscience 2021 (PMID 33859437)
Tissue: Spleen
Condition: normal

Marker genes (1):
- Iba-1: experiment (PMID 33859437)
